# LIMK2 (LIM domain kinase 2)

Organism: Homo sapiens
Source: KEA3, PhosphoSitePlus 2021 library
Content: substrates from PhosphoSitePlus

Substrates (2):
CFL1, DSTN
